Organism: Canis lupus familiaris
Source: Gene Ontology annotations
Aspect: biological process
Evidence codes: IBA biological aspect of ancestor; IEA electronic annotation

Genes annotated directly (2):
- RALBP1 (ralA binding protein 1): involved in, IEA; IBA
- TIAM2 (TIAM Rac1 associated GEF 2): involved in, IEA; IBA

Genes annotated directly: involved in, IEA (60):
A0A8I3PPL6, GDI2, DOCK8, CCDC88A, RASGRF2, TIAM1, RGL2, DOCK4, RAPGEFL1, LRRK2, RALGDS, RABIF, ARL3, DOCK2, RASGEF1A, DOCK5, DVL2, PLCE1, SOS1, RAPGEF3, SOS2, RGL1, SH2D3A, RASGRP1, RGL3,
RAPGEF1, ARHGAP18, MFHAS1, CHM, RALGPS1, RASGRF1, GMIP, ARHGAP32, DOCK1, GDI1, KNDC1, CCDC88C, RAPGEF6, LRRK1, DOCK10, SH2D3C, DOCK3, RASGEF1B, DOCK11, ARHGEF18, DOCK9, RASGRP4, DAPK1, RASGRP3, RALGPS2,
BCAR3, RAPGEF2, CHML, RAPGEF4, RASGEF1C, RASGRP2, RAPGEF5, DOCK6, HACD3, DOCK7

Genes annotated directly: involved in, IBA (12):
ARHGEF2, ARHGAP15, VAV2, ARHGAP27, LOC119869173, ARHGEF28, VAV1, RALGAPA1, DIRAS1, ARHGAP9, DIRAS2, TSC2

Genes annotated directly: involved in, IBA; IEA (5):
- ARHGAP8 (Rho GTPase activating protein 8)
- ARHGAP1 (Rho GTPase activating protein 1)
- ARHGAP33 (Rho GTPase activating protein 33)
- ARHGAP31 (Rho GTPase activating protein 31)
- ARHGAP30 (Rho GTPase activating protein 30)

Further genes annotated to more specific terms (89):
- A0A8I3N4J8
- A0A8I3P5Y4
- AGTR1 (angiotensin II receptor type 1)
- AIF1 (allograft inflammatory factor 1)
- ARHGAP35 (Rho GTPase activating protein 35)
- ARHGAP5 (Rho GTPase activating protein 5)
- ARHGDIA (Rho GDP dissociation inhibitor alpha)
- ARHGDIB (Rho GDP dissociation inhibitor beta)
- ARHGDIG (Rho GDP dissociation inhibitor gamma)
- ARHGEF11 (Rho guanine nucleotide exchange factor 11)
- ARHGEF12 (Rho guanine nucleotide exchange factor 12)
- BRAP (BRCA1 associated protein)
- CCNA2 (cyclin A2)
- CDC42EP1 (CDC42 effector protein 1)
- CDC42EP2 (CDC42 effector protein 2)
- CDC42EP3 (CDC42 effector protein 3)
- CDC42EP4 (CDC42 effector protein 4)
- CDC42EP5 (CDC42 effector protein 5)
- CDH13 (cadherin 13)
- CDK2 (cyclin dependent kinase 2)
- CTNNAL1 (catenin alpha like 1)
- DOK1 (docking protein 1)
- DOK2 (docking protein 2)
- DOK3 (docking protein 3)
- EPS8 (EGFR pathway substrate 8, signaling adaptor)
- EPS8L1 (EPS8 signaling adaptor L1)
- EPS8L2 (EPS8 signaling adaptor L2)
- EPS8L3 (EPS8 signaling adaptor L3)
- ERAS (ES cell expressed Ras)
- EXPH5 (exophilin 5)
- FARP1 (FERM, ARH/RhoGEF and pleckstrin domain protein 1)
- GARRE1 (granule associated Rac and RHOG effector 1)
- GNA12 (G protein subunit alpha 12)
- GNA13 (G protein subunit alpha 13)
- HRAS (HRas proto-oncogene, GTPase)
- KRAS (KRAS proto-oncogene, GTPase)
- KSR1 (kinase suppressor of ras 1)
- KSR2 (kinase suppressor of ras 2)
- MAPKAPK5 (MAPK activated protein kinase 5)
- MRAS (muscle RAS oncogene homolog)
- MYO9B (myosin IXB)
- NCKAP1 (NCK associated protein 1)
- NGFR (nerve growth factor receptor)
- NISCH (nischarin)
- NKIRAS1 (NFKB inhibitor interacting Ras like 1)
- NKIRAS2 (NFKB inhibitor interacting Ras like 2)
- NRADD (neurotrophin receptor associated death domain)
- PDPN (podoplanin)
- PHACTR4 (phosphatase and actin regulator 4)
- PIN1 (peptidylprolyl cis/trans isomerase, NIMA-interacting 1)
- PLEKHG5 (pleckstrin homology and RhoGEF domain containing G5)
- RAB12 (RAB12, member RAS oncogene family)
- RAB15 (RAB15, member RAS oncogene family)
- RAB21 (RAB21, member RAS oncogene family)
- RAB30 (RAB30, member RAS oncogene family)
- RAB33A (RAB33A, member RAS oncogene family)
- RAB33B (RAB33B, member RAS oncogene family)
- RAB35 (RAB35, member RAS oncogene family)
- RAB39A (RAB39A, member RAS oncogene family)
- RAB39B (RAB39B, member RAS oncogene family)
- RAB4A (RAB4A, member RAS oncogene family)
- RAB4B (RAB4B, member RAS oncogene family)
- RAB9A (RAB9A, member RAS oncogene family)
- RAB9B (RAB9B, member RAS oncogene family)
- RAC1 (Rac family small GTPase 1)
- RACGAP1 (Rac GTPase activating protein 1)
- RALA (RAS like proto-oncogene A)
- RALB (RAS like proto-oncogene B)
- RAP1A (RAP1A, member of RAS oncogene family)
- RAP2A (RAP2A, member of RAS oncogene family)
- RAP2B (RAP2B, member of RAS oncogene family)
- RAP2C (RAP2C, member of RAS oncogene family)
- RASSF1 (Ras association domain family member 1)
- RERG (RAS like estrogen regulated growth inhibitor)
- RHOA (ras homolog family member A)
- RHOG (ras homolog family member G)
- RHOT1 (ras homolog family member T1)
- RIPOR1 (RHO family interacting cell polarization regulator 1)
- RIT1 (Ras like without CAAX 1)
- RIT2 (Ras like without CAAX 2)
- ROCK1 (Rho associated coiled-coil containing protein kinase 1)
- ROCK2 (Rho associated coiled-coil containing protein kinase 2)
- RSU1 (Ras suppressor protein 1)
- RTKN (rhotekin)
- SGSM3 (small G protein signaling modulator 3)
- TAX1BP3 (Tax1 binding protein 3)
- USP50 (ubiquitin specific peptidase 50)
- USP8 (ubiquitin specific peptidase 8)
- WASF1 (WASP family member 1)

GO term: small GTPase-mediated signal transduction
An intracellular signaling cassette in which a small monomeric GTPase relays a signal.
Identifier: GO:0007264
Synonyms: small GTPase mediated signal transduction
Parent terms: is a intracellular signaling cassette
Child terms with annotated genes: Ras protein signal transduction (47); Rho protein signal transduction (38); Rac protein signal transduction (11); Rab protein signal transduction (15); Ral protein signal transduction (2); Rap protein signal transduction (12)
